microRNA set: transforming growth factor beta receptor activity, type III (GO:0070123)
Species: Mus musculus
Database: miEAA, GO Annotations indirect mature

microRNAs (10):
mmu-let-7b-5p, mmu-miR-340-5p, mmu-miR-370-3p, mmu-miR-181a-5p, mmu-miR-378a-3p, mmu-miR-3069-3p, mmu-miR-1199-5p, mmu-miR-3095-3p, mmu-miR-21a-5p, mmu-miR-9-5p
